# actinin binding

Organism: Homo sapiens
Source: Harmonizome dataset GO Molecular Function Annotations 2023
Set type: molecular function
Association: gene-molecular function associations from curated gene annotations
Measurement: association by literature curation

Interacting selectively and non-covalently with actinin, any member of a family of proteins that crosslink F-actin. (Gene Ontology, GO_0042805)

Genes (21):
CACNA1C, CACNA1D, CSRP1, CSRP2, CSRP3, DAG1, KCNA5, KCNN2, MAGI1, MYOT, NFKB1, PDLIM4, PDLIM5, PKD2, PKD2L1, PPARG, PROM1, RARA, RELA, SYNPO2, TTN

Link: http://amigo.geneontology.org/amigo/term/GO:0042805
